# exocytosis

Organism: Candidozyma auris
Source: Gene Ontology annotations
Aspect: biological process
Evidence codes: IEA electronic annotation

A process of secretion by a cell that results in the release of intracellular molecules (e.g. hormones, matrix proteins) contained within a membrane-bounded vesicle. Exocytosis can occur either by full fusion, when the vesicle collapses into the plasma membrane, or by a kiss-and-run mechanism that involves the formation of a transient contact, a pore, between a granule (for example of chromaffin cells) and the plasma membrane. The latter process most of the time leads to only partial secretion of the granule content. Exocytosis begins with steps that prepare vesicles for fusion with the membrane (tethering and docking) and ends when molecules are secreted from the cell.

Genes annotated directly: acts upstream of or within, IEA (6):
CJI97_001147 B9J08_002206 CJI97_000633 B9J08_005346 CJI97_004583 CJI97_002441

Identifier: GO:0006887
Synonyms: vesicle exocytosis
Parent terms: is a vesicle-mediated transport; is a secretion by cell
